Organism: Drosophila melanogaster
Source: FlyBase gene groups

Members (5):
Galt, mkg-p, mmy, Tailor, UGP

Gene group: Uridylyltransferases (URTF)
Identifier: FBgg0001251
Parent terms: subgroup of Nucleotidyltransferases (NUTF)
